# CDK3 (cyclin dependent kinase 3)

Organism: Homo sapiens
Source: KEA3, Cheng.KSIN library
Content: kinase-substrate interactions compiled by Cheng and colleagues

Substrates (9):
PPP2CA, MDM4, CABLES1, CHEK1, RB1, CTTN, TFCP2, JUN, ATF1
